GO term: organic phosphonate metabolic process
Species: Escherichia coli K-12
Database: Gene Ontology annotations
Description: The chemical reactions and pathways involving phosphonates, any organic compounds containing one or more C-PO(OH)2 or C-PO(OR)2 (with R=alkyl, aryl) groups. Metabolism of phosphonic acid itself, an inorganic compound without the biochemically relevant C-P bond, is not included.
Identifier: GO:0019634
Synonyms: phosphonate metabolism
Parent terms: is a phosphorus metabolic process; is a oxoacid metabolic process
Child terms with annotated genes: organic phosphonate catabolic process (8)
Aspect: biological process
Evidence codes: IDA direct assay; IEA electronic annotation

Genes annotated directly (7):
- phnG (carbon-phosphorus lyase core complex subunit PhnG): involved in, IDA PMID:22089136; IEA
- phnH (carbon-phosphorus lyase core complex subunit PhnH): involved in, IDA PMID:22089136; IEA
- phnI (carbon-phosphorus lyase core complex subunit PhnI): involved in, IDA PMID:22089136; IEA
- phnJ (carbon-phosphorus lyase core complex subunit PhnJ): involved in, IDA PMID:22089136
- phnK (carbon-phosphorus lyase ATP-binding protein PhnK): involved in, IDA PMID:22089136
- phnL (carbon-phosphorus lyase ATP-binding protein PhnL): involved in, IDA PMID:22089136
- phnN (ribose 1,5-bisphosphate phosphokinase): involved in, IDA PMID:19733071; IEA

Complexes and other annotated entities (1):
- PhnGHIJKL complex: involved in, IDA PMID:22089136

Further genes annotated to more specific terms (2):
phnM, phnP
